GO term: Bcl3/NF-kappaB2 complex
Species: Danio rerio
Database: Gene Ontology annotations
Description: A protein complex containing one Bcl protein and one or more copies of NF-kappaB2; formation of complexes of different stoichiometry depends on the Bcl3:NF-kappaB2 ratio, and allow Bcl3 to exert different regulatory effects on NF-kappaB2-dependent transcription.
Identifier: GO:0033257
Synonyms: Bcl3-p52 complex
Parent terms: is a I-kappaB/NF-kappaB complex
Aspect: cellular component
Evidence codes: IBA biological aspect of ancestor

Genes annotated directly (1):
- bcl3 (BCL3 transcription coactivator): part of, IBA
